Deafness_IsolatedAndComplex (part 2 of 2)
Homo sapiens, PanelApp Australia gene panels (green: diagnostic grade; amber: borderline; red: low evidence)

This panel contains genes associated with: 1) Isolated deafness 2) Syndromic deafness 3) Auditory neuropathy spectrum Auditory neuropathy spectrum presents with absent or markedly abnormal auditory nerve function measures, such as auditory brainstem response (ABR), and normal measures of sensory hair cell function, such as otoacoustic emissions and cochlear microphonics. This panel was originally designed for the Melbourne Genomics Congenital Deafness Flagship. With special thanks to Rachel Burt and Lilian Downie. The panel incorporates the ClinGen Hearing Loss gene-validity assessments with thanks to Lilian Downie, and the Royal Melbourne Hospital Hearing Loss panel with thanks to Bryony Thompson. It has been compared with the Genomics England PanelApp 'Monogenic hearing loss' V5.47, with all discrepancies reviewed and resolved (November 2025).

Parent terms: is a Hearing and ear disorders

Genes on the panel, continued:
- MPDZ: red, (biallelic; Nonsyndromic genetic hearing loss MONDO:0019497, MPDZ-related) PMID:34135477 PMID:29026089
- MPZ: red, (monoallelic; Syndromic auditory neuropathy spectrum disorder) PMID:21176974 PMID:12845552
- MPZL2: green, (biallelic; Deafness, autosomal recessive 111, MIM#618145) PMID:29982980 PMID:29961571
- MRPL49: green, (biallelic; Combined oxidative phosphorylation deficiency 60, MIM# 621195) PMID:39417135
- MSRB3: green, (unknown; Deafness, autosomal recessive 74, MIM# 613718) PMID:19650862 PMID:24191262
- MT-ATP6: green, (mitochondrial; Mitochondrial complex V (ATP synthase) deficiency, MONDO:0014471, MT-ATP6-related) PMID:40112238
- MT-CO1: green, (mitochondrial; Mitochondrial respiratory chain complex deficiency, MONDO:0000066, MT-CO1-related) PMID:30743023 PMID:39460813
- MT-CO2: green, (mitochondrial; Mitochondrial respiratory chain complex deficiency, MONDO:0000066, MT-CO2-related) PMID:34325999 PMID:30315213
- MT-CYB (mitochondrially encoded cytochrome b): green, (mitochondrial; mitochondrial respiratory chain complex deficiency, MONDO:0000066, MT-CYB-related) PMID:39858655 PMID:34804306
- MT-RNR1: green, (mitochondrial; Mitochondrial disease (MONDO:0044970), MT-RNR1-related) PMID:20301595 PMID:7698299
- MT-TA: green, (mitochondrial; Mitochondrial disease (MONDO:0044970), MT-TA-related) PMID:11715067 PMID:17825557
- MT-TE: green, (mitochondrial; Mitochondrial disease (MONDO:0044970), MT-TE-related) PMID:8155739 PMID:21194154
- MT-TF: green, (mitochondrial; Mitochondrial disease (MONDO:0044970), MT-TF-related) PMID:14659412 PMID:9771776
- MT-TG: green, (mitochondrial; Mitochondrial disease (MONDO:0044970), MT-TG-related) PMID:8079988 PMID:9199564
- MT-TH: green, (mitochondrial; Mitochondrial disease (MONDO:0044970), MT-TH-related) PMID:12682337 PMID:14967777
- MT-TL2: green, (mitochondrial; Mitochondrial disease (MONDO:0044970), MT-TL2-related) PMID:8923013 PMID:12398839
- MT-TS1: green, (mitochondrial; Mitochondrial disease (MONDO:0044970), MT-TS1-related) PMID:7669057 PMID:9778262
- MT-TS2 (mitochondrially encoded tRNA serine 2 (AGU/C)): green, (mitochondrial; Mitochondrial disease (MONDO:0044970), MT-TS2-related) PMID:9792552 PMID:10090882
- MT-TT: green, (mitochondrial; Mitochondrial disease (MONDO:0044970), MT-TT-related) PMID:32083134 PMID:8769114
- MT-TV: green, (mitochondrial; Mitochondrial disease (MONDO:0044970), MT-TV-related) PMID:9450773 PMID:12056939
- MT-TW: green, (mitochondrial; Mitochondrial disease (MONDO:0044970), MT-TW-related) PMID:7695240 PMID:9266739
- MT-TY: green, (mitochondrial; Mitochondrial disease (MONDO:0044970), MT-TY-related) PMID:11071502 PMID:11756614
- MTSS2: amber, (monoallelic; Intellectual developmental disorder with ocular anomalies and distinctive facial features	MIM#620086)
- MVD: red, (biallelic; Nonsyndromic genetic hearing loss MONDO:0019497, MPDZ-related) PMID:34135477
- MYH1: green, (biallelic; Hearing loss, autosomal recessive MONDO:0019588) PMID:33755318 PMID:39482536
- MYH14: green, (monoallelic; Deafness, autosomal dominant 4A, MIM# 600652)
- MYH9: green, (monoallelic; Deafness, autosomal dominant 17, MIM# 603622; Macrothrombocytopenia and granulocyte inclusions with or without nephritis or sensorineural hearing loss, MIM# 155) PMID:9390828 PMID:24890873
- MYO15A: green, (biallelic; Deafness, autosomal recessive 3, MIM# 600316) PMID:27375115 PMID:26226137
- MYO1A: red, (monoallelic; Nonsyndromic genetic hearing loss, MONDO:0019497)
- MYO1C: red, (monoallelic; Nonsyndromic genetic hearing loss, MONDO:0019497)
- MYO1F: red, (monoallelic; Nonsyndromic genetic hearing loss, MONDO:0019497)
- MYO3A: green, (both monoallelic and biallelic; Deafness, autosomal recessive 30, MIM# 607101; Deafness, autosomal dominant 90, MIM# 620722) PMID:21165622 PMID:26754646
- MYO6: green, (both monoallelic and biallelic (but biallelic mutations cause a more severe disease form); Deafness, autosomal dominant 22, MIM# 606346; Deafness, autosomal recessive 37, MIM# 607821) PMID:24105371 PMID:11468689
- MYO7A: green, (both monoallelic and biallelic; Deafness, autosomal dominant 11, MIM# 601317; Deafness, autosomal recessive 2, 600060) PMID:9354784 PMID:15300860
- NAA80: red, (biallelic; Auroneurodental syndrome, MIM# 	620830) PMID:34805998
- NARS2: green, (biallelic; Deafness, autosomal recessive 94, MIM#	618434; Combined oxidative phosphorylation deficiency 24, MIM#616239) PMID:25807530 PMID:28077841
- NCOA3: red, (monoallelic; Non-syndromic hearing loss) PMID:33326993
- NDRG1 (N-myc downstream regulated 1): green, (biallelic; Charcot-Marie-Tooth disease, type 4D MIM#601455; Syndromic auditory neuropathy spectrum disorder) PMID:29724652 PMID:10831399
- NEFL (neurofilament light chain): green, (monoallelic; Syndromic auditory neuropathy spectrum disorder) PMID:21176974
- NEU4 (neuraminidase 4): red, (biallelic; Hearing loss disorder, MONDO:0005365, NEU4-related) PMID:41833579
- NLRP12: amber, (monoallelic; Familial cold autoinflammatory syndrome 2 - MIM#611762) PMID:18230725 PMID:21360512
- NMNAT1: amber, (biallelic; Spondyloepiphyseal dysplasia, sensorineural hearing loss, intellectual disability, and Leber congenital amaurosis (SHILCA), MIM#619260) PMID:32533184 PMID:33668384
- NR2F1: red, (monoallelic; Bosch-Boonstra-Schaaf optic atrophy syndrome, MIM# 615722) PMID:19353646 PMID:24462372
- NTN1: amber, (monoallelic; Hearing loss disorder, MONDO:0005365, NTN1-related) PMID:39648562
- OGDHL (oxoglutarate dehydrogenase L): green, (biallelic; Yoon-Bellen neurodevelopmental syndrome, MIM# 619701; Neurodevelopmental disorder featuring epilepsy, hearing loss and visual impairment) PMID:34800363
- OPA1: green, (monoallelic; OPA1-related optic atrophy with or without extraocular features, MONDO:0800181)
- OSBPL2: green, (monoallelic; Deafness, autosomal dominant 67, MIM# 616340) PMID:25077649 PMID:25759012
- OTOA: green, (biallelic; Deafness, autosomal recessive 22, MIM# 607039) PMID:11972037 PMID:19888295
- OTOF: green, (biallelic; Auditory neuropathy, autosomal recessive, 1 (MIM # 601071); Deafness, autosomal recessive 9 (MIM # 601071) PMID:16371502 PMID:22906306
- OTOG: green, (biallelic; Deafness, autosomal recessive 18B, MIM#614945) PMID:29800624 PMID:23122587
- OTOGL (otogelin like): green, (biallelic; Deafness, autosomal recessive 84B, MIM# 614944) PMID:23122586 PMID:23850727
- P2RX2: green, (monoallelic; Deafness, autosomal dominant 41, MIM#	608224) PMID:23345450 PMID:24211385
- PALM3: red, (biallelic; Non-syndromic genetic hearing loss, MONDO:0019497, PALM3-related) PMID:42527583
- PAX1: green, (biallelic; Otofaciocervical syndrome 2 with T-cell deficiency, MIM #615560)
- PAX2: green, (monoallelic; Papillorenal syndrome, MIM#	120330) PMID:16971658 PMID:8588587
- PAX3: green, (both monoallelic and biallelic (but biallelic mutations cause a more severe disease form); Waardenburg syndrome, type 1, MIM# 193500) PMID:27759048 PMID:7897628
- PBX1 (PBX homeobox 1): green, (monoallelic; Congenital anomalies of kidney and urinary tract syndrome with or without hearing loss, abnormal ears, or developmental delay, MIM# 617641) PMID:29036646
- PBXIP1: red, (biallelic; non-syndromic genetic hearing loss, MONDO:0019497, PBXIP1-related) PMID:39786576 PMID:38947059
- PCDH15: green, (biallelic; Usher syndrome, type 1F, MIM# 602083; Deafness, autosomal recessive 23, MIM# 609533) PMID:11398101 PMID:11487575
- PCDH9 (protocadherin 9): red, (unknown; Non-syndromic auditory neuropathy spectrum disorder) PMID:21176974
- PDE1C: red, (monoallelic; autosomal dominant nonsyndromic hearing loss MONDO:0019587) PMID:29860631
- PDSS1: amber, (biallelic; Coenzyme Q10 deficiency, primary, 2, MIM# 614651) PMID:33285023
- PDZD7: green, (biallelic; Deafness, autosomal recessive 57, MIM# 618003) PMID:19028668 PMID:26416264
- PEX1: green, (biallelic; Heimler syndrome 1, MIM# 234580) PMID:32596134 PMID:31831025
- PI4KB: green, (monoallelic; hearing loss, autosomal dominant 87 MONDO:0859525) PMID:33358777
- PJVK: green, (biallelic; Deafness, autosomal recessive 59, MIM# 610220) PMID:16804542 PMID:26166082
- PKHD1L1 (PKHD1 like 1): green, (biallelic; non syndromic hearing loss (MONDO:0020678)) PMID:38459354
- PLCG1: green, (monoallelic; Immune dysregulation, autoimmunity, and autoinflammation, MIM# 620514) PMID:37422272 PMID:40862571
- PLOD3: green, (biallelic; Lysyl hydroxylase 3 deficiency, MIM# 612394; Sensorineural deafness) PMID:18834968 PMID:31129566
- PLS1: green, (monoallelic; Deafness, autosomal dominant 76, MIM# 618787) PMID:31397523 PMID:31432506
- PLXNB2: green, (biallelic; Syndromic disease MONDO:0002254, PLXNB2 -related)
- PMP22: green, (monoallelic; Charcot-Marie-Tooth disease, type 1E 118300) PMID:8355122 PMID:10330345
- PNPT1: green, (biallelic; Combined oxidative phosphorylation deficiency 13, MIM#614932; Deafness, autosomal recessive 70, MIM#614934) PMID:23084290 PMID:31752325
- POLD1: green, (both monoallelic and biallelic; Mandibular hypoplasia, deafness, progeroid features, and lipodystrophy syndrome, MIM#615381; Non-syndromic deafness)
- POU3F4: green, (x-linked; Deafness, X-linked 2, MIM# 304400) PMID:31786483 PMID:30176854
- POU4F3: green, (monoallelic; Deafness, autosomal dominant 15, MIM# 602459) PMID:18228599 PMID:9506947
- PPIP5K2: amber, (biallelic; Deafness, autosomal recessive 100, MIM#	618422) PMID:29590114
- PRORP: green, (biallelic; Combined oxidative phosphorylation deficiency 54, MIM# 619737)
- PRPS1 (phosphoribosyl pyrophosphate synthetase 1): green, (x-linked; PRPS1 deficiency disorder MONDO:0100061) PMID:24961627 PMID:20021999
- PSMC3: green, (biallelic; Deafness, cataract, impaired intellectual development, and polyneuropathy, MIM#619354) PMID:32500975
- PTPN11: green, (monoallelic; Noonan Syndrome with Multiple Lentigines, OMIM # 151100)
- PTPRQ: green, (both monoallelic and biallelic; Deafness, autosomal recessive 84A, MIM# 613391; Deafness, autosomal dominant 73, MIM#	617663) PMID:33229591 PMID:20346435
- PTRH2: green, (biallelic; Infantile-onset multisystem neurologic, endocrine, and pancreatic disease, MIM# 616263) PMID:25558065 PMID:25574476
- RABGAP1: green, (biallelic; Neurodevelopmental disorder, RABGAP1-related,MONDO:0700092) PMID:36083289
- RAF1: green, (monoallelic; Noonan Syndrome with Multiple Lentigines, OMIM # 611554)
- RDX: green, (biallelic; Deafness, autosomal recessive 24, MIM# 611022) PMID:17226784 PMID:19215054
- REST: amber, (monoallelic; Deafness, autosomal dominant 27, MIM# 612431) PMID:29961578 PMID:34828371
- RFC4: green, (biallelic; RFC4-related multisystem disorder)
- RFT1: green, (biallelic; Congenital disorder of glycosylation, type In, MIM# 612015; RFT1-CDG, MONDO:0012783) PMID:18313027 PMID:19701946
- RIPOR2: amber, (both monoallelic and biallelic; Deafness, autosomal recessive 104, MIM#	616515; Deafness, autosomal dominant 21, MIM# 607017) PMID:24958875 PMID:32631815
- RNF220: green, (biallelic; Leukodystrophy, hypomyelinating, 23, with ataxia, deafness, liver dysfunction, and dilated cardiomyopathy, MIM# 619688; Leukodystrophy) PMID:33964137 PMID:10881263
- ROR1: amber, (biallelic; Deafness, autosomal recessive 108, MIM#	617654) PMID:27162350
- S1PR2: green, (biallelic; Sensorineural hearing loss disorder MONDO:0020678, S1PR2-related; Congenital limb malformation, MONDO:0019054, S1PR2-related) PMID:26805784 PMID:29776397
- SALL1: green, (monoallelic; Townes-Brocks syndrome 1, MIM#107480)
- SALL4: green, (monoallelic; Duane-radial ray syndrome, MIM# 607323)
- SCD5: red, (monoallelic; Deafness, autosomal dominant 79, MIM#619086) PMID:31972369
- SEC24C: red, (biallelic; Neurodevelopmental disorder, MONDO:0700092, SEC24C-related) PMID:40131364
- SERAC1: green, (biallelic; 3-methylglutaconic aciduria with deafness, encephalopathy, and Leigh-like syndrome, MIM#	614739)
- SERPINB6: green, (biallelic; Deafness, autosomal recessive 91, MIM# 613453) PMID:20451170 PMID:25719458
- SEZ6: red, (biallelic; Nonsyndromic genetic hearing loss MONDO:0019497, SEZ6-related) PMID:34135477
- SGPL1: green, (biallelic; RENI syndrome (MIM#617575)) PMID:28181337 PMID:28165339
- SIX1: green, (monoallelic; Deafness, autosomal dominant 23, MIM# 605192; Branchiootic syndrome 3, MIM# 608389) PMID:15141091 PMID:18330911
- SIX5: red, (monoallelic; Branchiootorenal syndrome 2, MIM#610896) PMID:17357085 PMID:24429398
- SLC12A2: green, (both monoallelic and biallelic; Kilquist syndrome, MIM#619080; deafness, intellectual disability, dysmorphic features, absent salivation) PMID:30740830 PMID:32294086
- SLC17A8: green, (monoallelic; Deafness, autosomal dominant 25, MIM#605583) PMID:18674745 PMID:26797701
- SLC19A2: green, (biallelic; Thiamine-responsive megaloblastic anemia syndrome, MIM# 249270) PMID:10391221 PMID:10978358
- SLC26A4: green, (biallelic; Deafness, autosomal recessive 4, with enlarged vestibular aqueduct, MIM#600791; Pendred syndrome, MIM#274600) PMID:9618167 PMID:19204907
- SLC26A5: amber, (biallelic; Deafness, autosomal recessive 61, MIM#	613865) PMID:24164807 PMID:26969326
- SLC33A1: green, (biallelic; Congenital cataracts, hearing loss, and neurodegeneration, MIM# 614482) PMID:31194315
- SLC44A4: red, (monoallelic; nonsyndromic genetic hearing loss MONDO:0019497) PMID:28013291
- SLC4A11: green, (biallelic; Corneal endothelial dystrophy and perceptive deafness, MIM# 217400) PMID:17220209
- SLC52A2: green, (biallelic; Brown-Vialetto-Van Laere syndrome 2, MIM#	614707)
- SLC52A3: green, (biallelic; Brown-Vialetto-Van Laere syndrome 1 MIM#211530) PMID:32128519 PMID:20206331
- SLC9A1: green, (biallelic; Lichtenstein-Knorr syndrome, MIM# 616291) PMID:25205112 PMID:30018422
- SLITRK6: green, (biallelic; deafness and myopia, MIM#221200) PMID:23543054 PMID:29551497
- SMARCA4: red, (monoallelic; Otosclerosis MONDO:0005349, SMARCA4-related) PMID:37399313
- SMPX: green, (x-linked; Deafness, X-linked 4, MIM# 300066) PMID:21549342 PMID:21549336
- SNAI2: amber, (biallelic; Waardenburg syndrome, type 2D, MIM# 608890) PMID:12444107 PMID:30936914
- SOX10: green, (monoallelic; PCWH syndrome (MIM#609136); Waardenburg syndrome, type 2E, with or without neurologic involvement (MIM#611584)) PMID:23643381 PMID:24845202
- SOX2: amber, (monoallelic; Anopthalmia and sensorineural hearing loss; Microphthalmia, syndromic 3	206900) PMID:30262714 PMID:16932809
- SPATC1L: amber, (both monoallelic and biallelic; Hearing loss disorder, MONDO:0005365 SPATC1L-related) PMID:30177775
- SPEN: amber, (monoallelic; Radio-Tartaglia syndrome MIM#619312)
- SPNS2: amber, (biallelic; Deafness, autosomal recessive 115, MIM#	618457) PMID:30973865 PMID:25356849
- SPTBN4: green, (biallelic; Neurodevelopmental disorder with hypotonia, neuropathy, and deafness, MIM# 617519) PMID:29861105 PMID:28540413
- STRC: green, (biallelic; Deafness, autosomal recessive 16, MIM# 603720) PMID:11687802 PMID:26011646
- STX4 (syntaxin 4): amber, (biallelic; Deafness, autosomal recessive 123, MIM# 620745) PMID:36355422 PMID:35599850
- STXBP3: green, (biallelic; Inborn error of immunity, MONDO:0003778, STXBP3-related) PMID:33891011
- SUCLA2: green, (biallelic; Mitochondrial DNA depletion syndrome 5 (encephalomyopathic with or without methylmalonic aciduria), MIM# 612073, MONDO:0012791) PMID:15877282 PMID:17287286
- SYNE4: green, (biallelic; Deafness, autosomal recessive 76, MIM# 615540) PMID:23348741 PMID:28958982
- TBC1D24: green, (both monoallelic and biallelic; DOORS syndrome, MIM#220500; Deafness, autosomal dominant 65, MIM#616044) PMID:24729539 PMID:24729547
- TBC1D8: red, (monoallelic; non-syndromic hearing loss MONDO:0019587) PMID:35248088
- TBL1Y: red, (other; Deafness, Y-linked 2, MIM# 400047) PMID:30341416
- TBX2 (T-box transcription factor 2): amber, (monoallelic; Hearing loss disorder, MONDO:0005365, TBX2-related) PMID:20206336 PMID:22052739
- TCOF1: green, (monoallelic; Treacher-Collins syndrome (MONDO:0002457))
- TECTA: green, (both monoallelic and biallelic; Deafness, autosomal recessive 21 603629; Deafness, autosomal dominant 8/12 601543) PMID:22718023 PMID:17136632
- TECTB: red, (monoallelic; Hearing loss disorder, MONDO:0005365, TECTB-related) PMID:40832383
- THOC1: amber, (monoallelic; Hearing loss disorder, MONDO:0005365, THOC1-related) PMID:32776944
- THUMPD1: green, (biallelic; Neurodevelopmental disorder with speech delay and variable ocular anomalies, MIM# 619989)
- TIMM8A: green, (x-linked; Mohr-Tranebjaerg syndrome, MIM# 304700) PMID:11803487 PMID:11405816
- TJP2: red, (monoallelic; Deafness) PMID:24752540 PMID:20602916
- TMC1: green, (both monoallelic and biallelic; Deafness, autosomal dominant 36, MIM# 606705; Deafness, autosomal recessive 7, MIM# 600974) PMID:11850618 PMID:17250663
- TMEM126A: amber, (biallelic; Optic atrophy 7 MIM#612989; Syndromic auditory neuropathy spectrum disorder) PMID:21176974
- TMEM132E: red, (biallelic; Deafness, autosomal recessive 99, MIM#	618481) PMID:25331638
- TMEM43: amber, (monoallelic; Auditory neuropathy, autosomal dominant 3, MIM# 619832) PMID:34050020
- TMIE: green, (biallelic; Deafness, autosomal recessive 6, MIM# 600971) PMID:12145746 PMID:19438934
- TMPRSS3: green, (biallelic; Deafness, autosomal recessive 8/10, MIM#601072) PMID:21786053 PMID:17551081
- TMTC2: red, (both monoallelic and biallelic; Deafness, autosomal dominant; Deafness, autosomal recessive 122, MIM# 620714) PMID:29671961 PMID:27311106
- TMTC4: red, (biallelic; hearing loss, autosomal recessive MONDO:0019588) PMID:37943620
- TNC: green, (monoallelic; Deafness, autosomal dominant 56, MIM# 615629) PMID:23936043 PMID:40203778
- TOGARAM2 (TOG array regulator of axonemal microtubules 2): red, (biallelic; Nonsyndromic genetic hearing loss (MONDO:0019497), TOGARAM2-related)
- TOP2B: amber, (monoallelic; Autosomal dominant deafness) PMID:31198993
- TPRN: green, (biallelic; Deafness, autosomal recessive 79, MIM# 613307) PMID:19603065 PMID:20170898
- TRAF7: green, (monoallelic; Cardiac, facial, and digital anomalies with developmental delay, MIM#618164) PMID:29961569 PMID:32376980
- TRIM71: green, (monoallelic; Congenital hydrocephalus 4 (MIM#618667)) PMID:40892928
- TRIOBP: green, (biallelic; Deafness, autosomal recessive 28, MIM# 609823) PMID:16385458 PMID:16385457
- TRPV4: green, (monoallelic; Auditory neuropathy spectrum disorder; Charcot-Marie-Tooth disease axonal type 2C, MONDO:0011633) PMID:31393079 PMID:24789864
- TRRAP: red, (monoallelic; Deafness, autosomal dominant 75  MIM#618778)
- TSPEAR (thrombospondin type laminin G domain and EAR repeats): red, (biallelic; Deafness, autosomal recessive 98, MIM#614861) PMID:22678063 PMID:26969326
- TUBB4B (tubulin beta 4B class IVb): green, (monoallelic; TUBB4B-related ciliopathy, MONDO:1060115)
- TWNK: green, (both monoallelic and biallelic; Mitochondrial DNA depletion syndrome 7 (hepatocerebral type) 271245; Perrault syndrome 5 616138) PMID:32234020 PMID:18593709
- TXNL4A: green, (biallelic; Burn-McKeown syndrome, MIM# 608572; Choanal atresia - deafness - cardiac defects - dysmorphism syndrome, MONDO:0012064) PMID:25434003
- USH1C (USH1 protein network component harmonin): green, (both monoallelic and biallelic; Usher syndrome, type 1C, MIM# 276904; Deafness, autosomal recessive 18A, MIM# 602092) PMID:10973247 PMID:10973248
- USH1G: green, (biallelic; Usher syndrome, type 1G, MIM# 606943)
- USH2A: green, (biallelic; Usher syndrome, type 2A, MIM# 276901)
- USP48: green, (monoallelic; Deafness, autosomal dominant 85, MIM# 620227) PMID:34059922
- USP53: amber, (biallelic; Cholestasis, progressive familial intrahepatic, 7, with or without hearing loss, MIM# 619658) PMID:30250217 PMID:32124521
- VPS33B: green, (biallelic; Autosomal recessive keratoderma-ichthyosis-deafness) PMID:30561130 PMID:28017832
- WBP2: amber, (biallelic; Deafness, autosomal recessive 107, MIM#	617639) PMID:26881968
- WFS1 (wolframin ER transmembrane glycoprotein): green, (both monoallelic and biallelic; Deafness, autosomal dominant 6/14/38, MIM# 600965; Wolfram syndrome 1 222300) PMID:11709537 PMID:12073007
- WHRN: green, (biallelic; Usher syndrome, type 2D, MIM# 611383; Deafness, autosomal recessive 31, MIM# 607084) PMID:17171570 PMID:21738389
- XPA: green, (biallelic; Xeroderma pigmentosum, group A , MIM#278700; MONDO:0010210) PMID:2234061 PMID:1372102
- XPOT: green, (biallelic; Syndromic disease, MONDO:0002254)
- YARS1: green, (biallelic; Infantile-onset multisystem neurologic, endocrine, and pancreatic disease 2, MIM# 619418) PMID:30304524 PMID:29232904
- ZMIZ1: amber, (monoallelic; Neurodevelopmental disorder with dysmorphic facies and distal skeletal anomalies (MIM#618659)) PMID:30639322
- ZSCAN10: green, (biallelic; Otofacial neurodevelopmental syndrome, MIM# 620910)
